# ZNF883 (zinc finger protein 883)

Organism: Homo sapiens
Source: ChEA3 tissue library, brain
Content: genes co-expressed with the factor in samples of this tissue

Co-expressed genes (300):
ZNF14, FAM8A6P, RP13-643D4.1, ZNF555, ZBTB35, CH17-472G23.4, LRIG3, GLYATL1B, ANGPTL7, RP5-882O7.1, ZNF41, LRIF1, NT5C2, TMPOP2, INHCAP, RP11-146B14.1, GALK2, DYRK2, RP11-71H17.1, TCF4, ST6GAL2, RP11-476B13.2, TMPRSS11A, GLYATL1P4, KIT,
ZSWIM5P2, FAM120B, CEP295, THAP12P9, THOC1, RP11-90P5.1, ZMYM5, ANKK1, ACSM6, CYP2D6, ABHD18, RP11-38C17.1, WHAMMP3, ENO1P2, EFTUD2, PTEN, RAB11FIP1P1, SCRG1, TTC6, RGPD8, HTN1, EYS, ZCCHC2, GOLPH3L, PIAS2,
NFS1, RP11-548K12.6, MRPL30P1, RP11-212F11.1, ENPP3, ACSM2A, EFHC1, CFAP69, SLC35A5, RGPD3, OTUD6B, INTS4P1, OR2A9P, HTRA4, GLRB, MARCKS, CCDC66, ZNF8, ARHGAP15, TDRD9, RCL1, AL365202.1, IAH1, SYCP1, NUDT16L2P,
TCAF2, NECTIN4, CBLB, ACOT11, B3GAT2, OR11A1, CEP20, OCLN, HMGB1, ATP13A5, ZNF431, CASP14, HEATR4, BAG4, ANKRD10, RP11-268I9.1, CD55, TMEM182, FSHR, FMO5, AP002962.1, PPP1CB, NDUFAF5, NOL11, USP3,
POGLUT1, NDST2, MRPL42, ANKRD20A19P, LETM2, PRDM7, GTSF1, ANKRD12, TIGD1, KIR3DX1, TMEM212, SPATA6L, SRRD, R3HDML, CLK1, RGPD5, POLR1HASP, TLK1, REXO1L1P, OR8B7P, RP11-153M7.3, ZNF644, EPM2AIP1, FAHD2P1, RP11-749H20.3,
INO80D, DYNAP, ZC3H11D, NXNL2, RP11-303G3.6, COLEC11, PARP15, ASTN2, CTD-2554C21.2, IGFL4, ANKRD36BP2, LDHAL6CP, AL023806.1, TCAM1P, MARCHF3, TG, PPP1R9A, ZNF211, SUCLG2P4, AKR1B15, APOBEC3F, SH3GL1P1, TAC4, TRAPPC3L, RBBP4P1,
CYSLTR1, PLIN4, TPH2, HNRNPH1, DCDC1, RP11-2J18.1, PTPN12, ADH4, ITGB3BP, POTEC, SLC5A3, HTN3, BMS1P2, ZNF292, CTD-2301A4.3, AC008565.1, FAM186A, SLC5A1, ABCA6, AC009302.2, KYNU, RPS4XP5, FGD5P1, CTA-313A17.3, SLC2A5,
ARHGAP30, FRK, RAD52, UEVLD, PTPRG, RP11-551L14.8, ZNF624, KLF8, APOM, RP11-490K7.4, PUS7L, ZNF670-ZNF695, CR848007.2, SEC22B, SOX11, GPATCH2L, PLPPR1, ACKR2, MUC20, RPL21P11, GPRASP3, PIK3CG, NUP155, SRSF3, PPIP5K2,
PDCD10, PCDHA4, SCGB2B2, EFCAB3, APPL2, XAF1, MRPS17P1, ANKRD20A5P, ZNF154, FSIP2, TECRL, PDE6A, TTC38, CCDC122, NOX5, ZSCAN30, LILRB4, CASP4, ARGFX, WDPCP, CHD9, MIPOL1, FAM241A, REV3L, HELB,
CCNT2, KCNE4, TOGARAM2, ALPK1, SFT2D2, ODF2L, ATP10B, STRADA, ABCC9, LINC02898, RPAP2, ZNF571, RP11-77I22.4, LCLAT1, FBXO15, BNIP3L, WDR70, GADL1, OPHN1, SHISA9, BTF3L4P2, SLX4IP, FBXO36, SSBP2, ORC4,
SLC22A16, UHRF2, RNF113A, VN1R2, ZNF814, SRFBP1, CLN5, STMN1, ADGB, PMS2P1, PABPC1P11, GPR141, RAET1G, AASDH, CCDC169, ASZ1, IGDCC4, RDH16, WNK3, ETNK1, KLRD1, MORC4, NFIB, LECT2, SULT1B1,
MMS22L, SEPTIN7, SLC35F1, ADGRE2, MYLK3, PPARGC1B, CSNK1A1, ASB3, RIMKLB, ZNF518A, HACD3, EFCAB6, SNX19P3, GCSAML, DNAJC10, MIDEAS, GLIPR1L2, RPL36P19, TAOK1, WDR88, FAM47E, HOOK3, SYT15, RUFY2, FOXI3
